Organism: Homo sapiens
Source: DoRothEA, low-confidence levels D and E
Confidence scale: A (highest, curated) to E (lowest, predicted from motifs or co-expression)

Confidence E, positive mode of regulation (628):
ARL6, HOXD4, CFAP68, TRIM7, SPAG8, ZNF610, CCDC30, ZNF546, SPX, RAD1, SCN11A, ITGB1BP2, NBAS, HMGCR, ZFP14, ZNF19, RAB5IF, ZFP82, DNAL4, MTA1, CNTRL, ZNF594, C9orf57, POC5, TCEA3,
RBFOX2, CLBA1, LRRC49, LRTOMT, USP17L28, CDK20, MEP1B, PPM1L, NAV2, EIF2AK2, ZNF572, CDK14, THAP10, SPATA7, KRTAP22-2, THBS1, AP1B1, NPIPB3, ELF2, APLP2, POLL, ABCD3, OSBPL3, ZNF383, SLC28A3,
ZDHHC19, FZD3, SPANXN4, ZFP37, AKT2, GRIN3A, LTBR, EPHB6, ESRRA, ATG4B, ZNF556, SPANXN5, CABLES2, ZNF665, TCTN1, PDE11A, SPON2, MORC4, OR2G2, RNASEL, ANK3, SLC44A2, GIN1, CPD, RPL34,
ADGRV1, ZFP2, GSTO1, IFT38, AASDH, PRIMPOL, TMEM68, ADAMTS5, ORC3, ZKSCAN7, IDS, SSX4B, EIF2AK4, KRTAP19-1, DNAI4, THAP9, USP17L18, VIPAS39, LRP2BP, PTCD2, LCA5, OXSR1, RABGAP1L, MAN2A2, BCAR3,
PLEKHG5, CZIB, USP17L19, ACVR1B, TMEM232, TRIM72, DCDC2, FAM170A, PLCG2, HES7, EFCAB7, ZNF175, MTERF1, YAE1, ZBED8L, CILK1, AWAT1, ARV1, BLTP1, DCAF17, RXRA, NBPF20, TBC1D19, SOWAHB, DBNL,
C22orf39, DSPP, EFHC1, ZMYM2, SIN3A, BANK1, WDR53, ZNF510, SCAND1, CLPSL1, TYW3, PLSCR5, KIF3A, SMAD7, AGER, MC5R, WDR12, FGFR2, TRIM68, CBY1, AP3D1, AFF2, ZSCAN26, ARSB, ARHGAP9,
ZC3H18, ZNF616, GGCX, ERI2, ZC2HC1A, SF3A2, CFAP44, FAM227B, BBS4, IFT70A, BRAP, OR11H12, CEP19, CLASP2, GSAP, COL6A3, SPOCK1, CEP43, VWA3B, IZUMO1, EMB, FOXL2NB, STK36, SLC17A1, MORN1,
C2CD4D, THOP1, SPANXN3, NECAB1, SMPX, ZNF253, ALCAM, SYBU, PPP1R9A, CHMP2A, STK33, IFT27, OGT, NPIPB5, ASTN1, MRPS31, ACTG2, CLIP1, IQCH, NFASC, NEBL, IL10RB, LYSMD1, SV2A, PPP6R3,
KLRK1, UNC13B, NUP42, CPO, SGK1, NME7, ZNF365, TEX13C, ZBTB3, WDR5B, NEK2, GPATCH8, PADI3, TCIRG1, FAM217B, PLA2G4F, KIF7, SNRNP48, KPNA2, IFT81, EXOSC7, USP17L27, SLC35B2, PDYN, GNB1,
CLDN18, LDAH, TTC8, DPYSL2, C12orf76, THNSL1, GPATCH2, CGB5, COX11, OR2T5, RSPH3, RABL2B, CCDC74A, TRMT1L, PROK1, MAPKBP1, WDR35, PYDC2, SDK2, DNAJB14, R3HDM2, C16orf96, YKT6, RAD51D, TRMT10B,
FRG2, CCR2, TC2N, OR2AE1, GIPR, PDZD2, ZNF737, ZNF518A, KLHL33, LANCL1, NFATC3, REPIN1, CCDC191, RASL11A, MAPRE2, ZMYM5, USP17L15, CCDC121, APC, RBM4B, CTSE, FAM161A, TDRD10, BRD3OS, DDX52,
CGREF1, FAM86B1, KIAA0753, PCDHA8, KLHL6, KCNN2, HIRA, CSTPP1, SERPIND1, GUCD1, PTPRU, KRABD4, THUMPD1, SPP2, POC1B, ARHGEF1, LIPM, ADGRG4, SLC46A1, GTF2IRD2B, CRYBG2, KRT8, DENND1A, MLH3, SAXO6,
FRG2B, MIOS, ZNF181, OR52J3, TTC14, PXN, DENND5A, SFTA2, RAI14, ESRRB, ZNF280D, PLA2G2A, ACKR1, CEP162, SMC1B, EVI2B, IFT56, NUP214, ZNF691, SPEF2, SIRPB2, IST1, WDR54, AGAP9, TTC13,
IL12B, DIAPH3, RABL2A, CETN3, PIK3CD, ZNF215, CELSR3, MEGF9, CHGA, CTNNA2, OR2T29, TRIM32, TBCK, MMP2, RNMT, TMPRSS11B, PPP2R5D, ZNF774, MMAA, BBS10, TOMM70, SH3TC2, ATP23, UBR2, RASSF4,
DMD, VPS50, ASB15, ETFB, EPO, TUBAL3, RAB3GAP1, HNRNPUL1, TGFBRAP1, RIC8B, NBPF12, DCP1B, ARHGAP26, MRPS14, CPLANE2, DNALI1, VWA2, ARHGAP42, TBATA, TCTN2, ERC2, GTF2H2, DYNC2H1, RPGRIP1L, GON4L,
LMAN2L, TMEM260, SAMD15, ZNF763, SAMD13, PLS3, LINS1, CPS1, OSGEPL1, SPDYE2B, NEK5, PTPRR, HYAL4, DUSP19, BCR, SKP2, UGT8, FUZ, WDR13, CEP85L, ZMYM1, CEACAM7, AUNIP, ZNF800, ANGPTL2,
DYNLRB2, ZCCHC9, FAM111A, NAPSA, PTH2, HNMT, FERMT3, RNF217, ADAM7, GZMA, LILRA5, C19orf44, ANAPC4, SEMA4F, ORC4, GIT2, SMIM8, GLYATL3, IFT70B, TNIK, DSTN, B9D1, RERG, DOCK5, ARHGAP36,
GAL3ST1, ULK4, IQUB, ITGB4, CCDC7, LIF, NSUN3, OR4A47, LGALS7, RHOH, SPEG, WFDC9, DLEC1, ING4, AFTPH, LMLN, DAXX, HLA-DQA2, ZNF658, LMO7, IRAK1BP1, MAGED2, MCRIP2, TFR2, WFDC6,
PPP2R1B, GOT1L1, PABPC5, RPL32, GALNT10, CEP41, ANKRD6, IFT172, DYRK1A, CUEDC2, ZNF391, ARHGEF10, DNAL1, CDO1, LTF, SCOC, DZANK1, TMEM234, LEF1, USP17L17, INTU, USP17L10, CRIPT, METTL27, PIH1D2,
INTS12, TCEANC2, YIF1B, ARMH4, FAM174A, ZNF780B, CELF5, DET1, ZNF626, KBTBD3, CFAP418, MTBP, TOGARAM1, ABCC1, IFT74, OSCP1, KRTAP5-3, PTPN7, USP54, CHRM5, BBS12, LZTFL1, H2AX, USP17L21, PLA2G6,
MB, ELOVL3, TRAPPC10, SERAC1, ATG14, TBC1D10C, RPGRIP1, NOX4, SAFB, ZER1, CLN5, PLAGL1, PHGDH, BTBD8, DACT1, MYL7, SHROOM3, EFCAB6, BMP10, IFT46, TMEM42, CEP97, IFT140, CST9L, SPART,
TBC1D32, CETP, BANP, FSIP2, USP17L11, MAP9, RIGI, DZIP3, ACSL5, DYNC2LI1, CLIC5, SLC6A8, DQX1, H1-10, TYMP, CASP8AP2, HSD11B1, POLR2B, ITSN1, HDGF, SIDT2, ZNF132, BRD8, FPGT, FAM161B,
ZNF17, SPTB, ZNF415, RHOT1, C2orf81, ESRP2, THYN1, ZNF713, VIPR1, DNMT3B, SVBP, KAT7, JAKMIP2, PNMA2, MYLK, ODAD4, ERCC6, ARHGAP10, ZNF397, HSD11B2, SLC1A5, NRAS, MCRIP1, IVNS1ABP, GTF2E2,
SIK3, SUPT20H, LIAT1, RCAN2, NPHP1, EPHA6, USP17L20, SATB1, CRYBA1, SPATA6, CABS1, MITD1, KCNIP4, USP17L13, CCDC110, ZNF627, SCN3A, AP2A2, SENP8, BTBD3, CYTH1, PUS7, TOP1MT, PUM2, BET1,
TAF7, ZNF285, MKS1, MRPL30, DBT, BRIX1, ABCA5, CFAP91, CCDC171, TMEM107, PTPRE, GNA12, MS4A13, ANO4, IL16, FBXO45, PPP4R3A, KALRN, ZBED8, ZFP90, IDH2, ZGRF1, UBE2Q2, IGFL2, ASB12,
CNDP1, RADIL, TMEM67

Transcription factor: ZNF214 (zinc finger protein 214)
